Organism: Canis lupus familiaris
Source: miRDB v6.0
Method: targets predicted by MirTarget, scored from 50 to 100; a score above 80 is most likely real

Predicted targets, score 80 to 90 (19):
CEP250, CHRDL1, CLIP3, COL21A1, CTR9, DFFA, DMKN, GAPT, GMPPA, GPAT3, NAP1L5, NFKBID, PDCD4, PML, RFLNB, SAPCD1, SIX4, TMEM245, UBLCP1

Predicted targets, score 90 to 100 (7):
ZDHHC14, CYP3A12, RERE, NEDD4L, ZFP36L1, FBXL20, VBP1

Transcript models since retired from RefSeq, score 80 or more (71):
XM_005615368, XM_005615369, XM_005615370, XM_005615532, XM_005615533, XM_005615534, XM_005615535, XM_005623010, XM_005623475, XM_005624145, XM_005624160, XM_005624312, XM_005624313, XM_005624314, XM_005624315, XM_005627008, XM_005627009, XM_005628690, XM_005628691, XM_005628692, XM_005634339, XM_005634340, XM_005642140, XM_014106275, XM_014106710,
XM_014106711, XM_014107476, XM_014108919, XM_014108939, XM_014108971, XM_014109014, XM_014109029, XM_014111111, XM_014111179, XM_014112837, XM_014112854, XM_014112855, XM_014112856, XM_014112865, XM_014112869, XM_014112870, XM_014112871, XM_014113710, XM_014113910, XM_014113911, XM_014115383, XM_014115525, XM_014115526, XM_014115528, XM_014115529,
XM_014115530, XM_014116455, XM_014116457, XM_014116458, XM_014116459, XM_014116474, XM_014116892, XM_014118014, XM_014118015, XM_014118067, XM_014118068, XM_014118069, XM_014118332, XM_014118333, XM_014118335, XM_014118336, XM_014118338, XM_014118339, XM_014119128, XM_542756, XM_855575

microRNA: cfa-miR-193b
